Organism: Homo sapiens
Source: singleCellBase
Tissue: Lymph node

Markers, PMID 31402260 (1):
- JAM2 (junctional adhesion molecule 2)

Cell type: Stromal cells, Lymph node
Papers: Single-Cell Survey of Human Lymphatics Unveils Marked Endothelial cells Heterogeneity and Mechanisms of Homing for Neutrophils
